keratin filament binding
Mus musculus, Gene Ontology annotations

Binding to a keratin filament, an intermediate filament composed of acidic and basic keratins (types I and II), typically expressed in epithelial cells.

Identifier: GO:1990254
Parent terms: is a intermediate filament binding
Aspect: molecular function
Evidence codes: IBA biological aspect of ancestor; IDA direct assay; IEA electronic annotation; IPI physical interaction; ISO sequence orthology; ISS sequence or structural similarity

Genes annotated directly (6):
- Sack1h (scaffolding CK1 anchoring protein H): enables, ISS; IBA; IEA; ISO
- Krt14 (keratin 14): enables, IEA; ISO
- Vim (vimentin): enables, IEA; ISO
- Flg (filaggrin): enables, IDA PMID:6170061
- Sirt1 (sirtuin 1): enables, IEA; ISO
- Eppk1 (epiplakin 1): enables, IPI with Krt14 PMID:18285451; IPI with Krt5 PMID:18285451; IPI with Krt18, Krt8 PMID:25617501; IBA
